regulation of endodermal cell fate specification
Canis lupus familiaris, Gene Ontology annotations

Any process that mediates the specification of a cell into an endoderm cell.

Identifier: GO:0042663
Synonyms: regulation of endoderm cell fate specification
Parent terms: is a regulation of cell fate specification; is a regulation of endodermal cell differentiation
Regulates: regulates endodermal cell fate specification
Child terms with annotated genes: negative regulation of endodermal cell fate specification (1)
Aspect: biological process
Evidence codes: IEA electronic annotation

Genes annotated directly (1):
- DKK1 (dickkopf WNT signaling pathway inhibitor 1): involved in, IEA

Further genes annotated to more specific terms (1):
MESP1
